# oligosaccharyltransferase complex

Organism: Homo sapiens
Source: Harmonizome dataset COMPARTMENTS Text-mining Protein Localization Evidence Scores
Set type: cellular component
Association: protein-cellular component associations from automated text-mining of biomedical literature
Measurement: association by text-mining

A protein complex that is found in the endoplasmic reticulum membrane of eukaryotes and transfers lipid-linked oligosaccharide precursor to asparagine residues on nascent proteins. In yeast, the complex includes at least nine different subunits, whereas in mammalian cells at least three different forms of the complex have been detected. (Gene Ontology, GO_0008250)

Genes (32):
- DDOST (dolichyl-diphosphooligosaccharide--protein glycosyltransferase non-catalytic subunit)
- RPN1 (ribophorin I)
- RPN2 (ribophorin II)
- DAD1 (defender against cell death 1)
- STT3A (STT3 oligosaccharyltransferase complex catalytic subunit A)
- TUSC3 (tumor suppressor candidate 3)
- KRTCAP2 (keratinocyte associated protein 2)
- STT3B (STT3 oligosaccharyltransferase complex catalytic subunit B)
- SSR4 (signal sequence receptor subunit 4)
- OSTC (oligosaccharyltransferase complex non-catalytic subunit)
- ALG3 (ALG3 alpha-1,3- mannosyltransferase)
- WBP11 (WW domain binding protein 11)
- SPPL2B (signal peptide peptidase like 2B)
- CRBN (cereblon)
- PRSS12 (serine protease 12)
- SELENOK (selenoprotein K)
- CC2D1A (coiled-coil and C2 domain containing 1A)
- SPPL2A (signal peptide peptidase like 2A)
- IFT52 (intraflagellar transport 52)
- MAN1A1 (mannosidase alpha class 1A member 1)
- AGL (amylo-alpha-1,6-glucosidase and 4-alpha-glucanotransferase)
- SEC61A1 (SEC61 translocon subunit alpha 1)
- AASDHPPT (aminoadipate-semialdehyde dehydrogenase-phosphopantetheinyl transferase)
- TNFRSF11A (TNF receptor superfamily member 11a)
- MOGS (mannosyl-oligosaccharide glucosidase)
- DERL1 (derlin 1)
- PSAP (prosaposin)
- SELENOS (selenoprotein S)
- LUM (lumican)
- MGAT5 (alpha-1,6-mannosylglycoprotein 6-beta-N-acetylglucosaminyltransferase)
- DNAJB1 (DnaJ heat shock protein family (Hsp40) member B1)
- MBTPS1 (membrane bound transcription factor peptidase, site 1)
